fanci
Homo sapiens, Harmonizome dataset GeneRIF Biological Term Annotations

Fanconi anemia, complementation group I. The Fanconi anemia complementation group (FANC) currently includes FANCA, FANCB, FANCC, FANCD1 (also called BRCA2), FANCD2, FANCE, FANCF, FANCG, FANCI, FANCJ (also called BRIP1), FANCL, FANCM and FANCN (also called PALB2). The previously defined group FANCH is the same as FANCA. Fanconi anemia is a genetically heterogeneous recessive disorder characterized by cytogenetic instability, hypersensitivity to DNA crosslinking agents, increased chromosomal breakage, and defective DNA repair. The members of the Fanconi anemia complementation group do not share sequence similarity; they are related by their assembly into a common nuclear protein complex. This gene encodes the protein for complementation group I. Alternative splicing results in two transcript variants encoding different isoforms. [provided by RefSeq, Jul 2008] (NCBI Entrez Gene Database, 55215)

Set type: biological term
Association: gene-biological term associations from literature-supported statements describing functions of genes
Measurement: association by literature curation

Genes (5):
FANCD2, FANCI, FANCL, RAD18, UBE2T
